holoprosencephaly
Homo sapiens, Enrichr library OMIM Expanded

Set type: genes associated with a disease
Resource: http://www.omim.org/downloads

Genes (86):
- LHCGR (luteinizing hormone/choriogonadotropin receptor)
- CREB1 (cAMP responsive element binding protein 1)
- PTPRU (protein tyrosine phosphatase receptor type U)
- CRHR1 (corticotropin releasing hormone receptor 1)
- ADCY2 (adenylate cyclase 2)
- PTGIR (prostaglandin I2 receptor)
- STAT3 (signal transducer and activator of transcription 3)
- PRKACA (protein kinase cAMP-activated catalytic subunit alpha)
- PTCH1 (patched 1)
- CSNK2A2 (casein kinase 2 alpha 2)
- ADORA2A (adenosine A2a receptor)
- CCND1 (cyclin D1)
- TGIF1 (TGFB induced factor homeobox 1)
- CXCR2 (C-X-C motif chemokine receptor 2)
- DRD1 (dopamine receptor D1)
- HDAC2 (histone deacetylase 2)
- SHH (sonic hedgehog signaling molecule)
- HNF1B (HNF1 homeobox B)
- FUS (FUS DNA/RNA binding protein)
- AKAP13 (A-kinase anchoring protein 13)
- AIP (AHR interacting HSP90 co-chaperone)
- CDK1 (cyclin dependent kinase 1)
- GTF2B (general transcription factor IIB)
- GIPC1 (GIPC PDZ domain containing family member 1)
- HMGA2 (high mobility group AT-hook 2)
- PPARA (peroxisome proliferator activated receptor alpha)
- HSP90AA1 (heat shock protein 90 alpha family class A member 1)
- BUB1 (BUB1 mitotic checkpoint serine/threonine kinase)
- TSHR (thyroid stimulating hormone receptor)
- CREBBP (CREB binding lysine acetyltransferase)
- LHB (luteinizing hormone subunit beta)
- PPP2CA (protein phosphatase 2 catalytic subunit alpha)
- POU2F1 (POU class 2 homeobox 1)
- PTPN13 (protein tyrosine phosphatase non-receptor type 13)
- NHERF1 (NHERF family PDZ scaffold protein 1)
- MEN1 (menin 1)
- GNAI2 (G protein subunit alpha i2)
- PLAG1 (PLAG1 zinc finger)
- EGFR (epidermal growth factor receptor)
- APC (APC regulator of Wnt signaling pathway)
- GNAS (GNAS complex locus)
- CAV1 (caveolin 1)
- ADCY1 (adenylate cyclase 1)
- ARHGEF4 (Rho guanine nucleotide exchange factor 4)
- JAK1 (Janus kinase 1)
- JAK2 (Janus kinase 2)
- IQGAP1 (IQ motif containing GTPase activating protein 1)
- PTPRK (protein tyrosine phosphatase receptor type K)
- NCOR2 (nuclear receptor corepressor 2)
- OPRD1 (opioid receptor delta 1)
- NR2F1 (nuclear receptor subfamily 2 group F member 1)
- AHR (aryl hydrocarbon receptor)
- CGA (glycoprotein hormones, alpha polypeptide)
- KPNA2 (karyopherin subunit alpha 2)
- CSNK2A1 (casein kinase 2 alpha 1)
- THRA (thyroid hormone receptor alpha)
- CTNNB1 (catenin beta 1)
- HPE8 (holoprosencephaly 8)
- SMAD1 (SMAD family member 1)
- EP300 (EP300 lysine acetyltransferase)
- CTBP1 (C-terminal binding protein 1)
- GNAQ (G protein subunit alpha q)
- HNF4A (hepatocyte nuclear factor 4 alpha)
- HPE6 (holoprosencephaly 6)
- TFAP2A (transcription factor AP-2 alpha)
- IGF1R (insulin like growth factor 1 receptor)
- CDX2 (caudal type homeobox 2)
- RELA (RELA proto-oncogene, NF-kB subunit)
- DRD2 (dopamine receptor D2)
- CEBPA (CCAAT enhancer binding protein alpha)
- PTK2 (protein tyrosine kinase 2)
- ADCY5 (adenylate cyclase 5)
- HPE1 (holoprosencephaly 1, alobar)
- ARNT (aryl hydrocarbon receptor nuclear translocator)
- VIPR1 (vasoactive intestinal peptide receptor 1)
- NFKB1 (nuclear factor kappa B subunit 1)
- FOS (Fos proto-oncogene, AP-1 transcription factor subunit)
- TSHB (thyroid stimulating hormone subunit beta)
- PIK3R1 (phosphoinositide-3-kinase regulatory subunit 1)
- HNF1A (HNF1 homeobox A)
- SIX3 (SIX homeobox 3)
- ZIC2 (Zic family zinc finger 2)
- CAV3 (caveolin 3)
- RGS18 (regulator of G protein signaling 18)
- AXIN2 (axin 2)
- ADRB2 (adrenoceptor beta 2)
